GO term: voltage-gated potassium channel activity involved in atrial cardiac muscle cell action potential repolarization
Species: Homo sapiens
Database: Gene Ontology annotations
Description: Enables the transmembrane transfer of a potassium ion by a voltage-gated channel through the plasma membrane of an atrial cardiomyocyte contributing to the repolarization phase of an action potential. A voltage-gated channel is a channel whose open state is dependent on the voltage across the membrane in which it is embedded.
Identifier: GO:0086089
Synonyms: voltage-gated potassium channel activity involved in atrial cardiomyocyte action potential repolarization
Parent terms: is a voltage-gated potassium channel activity involved in cardiac muscle cell action potential repolarization
Aspect: molecular function
Evidence codes: IBA biological aspect of ancestor; IC inferred by curator; IMP mutant phenotype

Genes annotated directly (4):
- KCNA5 (potassium voltage-gated channel subfamily A member 5): enables, IMP PMID:19343045; IMP PMID:23264583
- KCNJ3 (potassium inwardly rectifying channel subfamily J member 3): enables, IC PMID:20560207
- KCNJ5 (potassium inwardly rectifying channel subfamily J member 5): enables, IMP PMID:20560207
- KCNQ1 (potassium voltage-gated channel subfamily Q member 1): enables, IMP PMID:12522251; IMP PMID:25786344; IBA
